Organism: Xenopus tropicalis
Source: Gene Ontology annotations
Aspect: cellular component
Evidence codes: IBA biological aspect of ancestor

Genes annotated directly (1):
- snap25 (synaptosome associated protein 25kDa): part of, IBA

GO term: synaptobrevin 2-SNAP-25-syntaxin-1a-complexin I complex
A SNARE complex that contains synaptobrevin 2 (VAMP2), SNAP-25, syntaxin 1a, and complexin I (or orthologs thereof).
Identifier: GO:0070032
Parent terms: is a SNARE complex
